# sterol sensor activity (GO:0032935)

Organism: Mus musculus
Source: miEAA, GO Annotations indirect mature

microRNAs (3):
mmu-miR-425-5p, mmu-miR-489-3p, mmu-miR-878-3p
